# positive regulation of determination of dorsal identity

Organism: Homo sapiens
Source: Gene Ontology annotations
Aspect: biological process
Evidence codes: IDA direct assay

Any process that activates or increases the frequency, rate or extent of determination of dorsal identity.

Genes annotated directly (1):
- ACVR1 (activin A receptor type 1): involved in, IDA PMID:19506109

Identifier: GO:2000017
Parent terms: is a positive regulation of developmental process; is a positive regulation of multicellular organismal process; is a regulation of determination of dorsal identity
Regulates: positively regulates determination of dorsal identity
